microRNA set: Cbx2
Species: Mus musculus
Database: miEAA, NPInter mature

microRNAs (3):
- mmu-miR-196a-5p
- mmu-miR-196b-5p
- mmu-miR-702-3p
